Organism: Xenopus tropicalis
Source: Alliance of Genome Resources disease annotations
Evidence codes: IEA electronic annotation

Associated genes (25):
- aars1 (alanyl-tRNA synthetase 1): implicated via orthology, IEA based on ALA1 (Sce)
- aars2 (alanyl-tRNA synthetase 2, mitochondrial): implicated via orthology, IEA based on ALA1 (Sce)
- angptl2 (angiopoietin like 2): implicated via orthology, IEA based on Angptl2 (Mmu)
- ccr2 (chemokine (C-C motif) receptor 2): marker via orthology, IEA based on CCR2 (Hsa)
- cd36 (CD36 molecule (CD36 blood group)): marker via orthology, IEA based on CD36 (Hsa)
- cd36l (CD36 molecule (thrombospondin receptor)-like): marker via orthology, IEA based on CD36 (Hsa)
- cd40 (CD40 molecule, TNF receptor superfamily member 5): marker via orthology, IEA based on CD40 (Hsa)
- cd40lg (CD40 ligand (TNF superfamily, member 5, hyper-IgM syndrome)): marker via orthology, IEA based on CD40LG (Hsa)
- fas (Fas cell surface death receptor): marker via orthology, IEA based on FAS (Hsa)
- hgf (hepatocyte growth factor): marker via orthology, IEA based on HGF (Hsa)
- ifng (interferon gamma): marker via orthology, IEA based on IFNG (Hsa)
- il18 (interleukin 18 gene 1): marker via orthology, IEA based on IL18 (Hsa)
- LOC100485927 (toll-like receptor 2 type-2): marker via orthology, IEA based on TLR2 (Hsa)
- LOC100496716 (interleukin-18): marker via orthology, IEA based on IL18 (Hsa)
- LOC100497748 (thrombomodulin): marker via orthology, IEA based on THBD (Hsa)
- mbl2 (mannose binding lectin 2): implicated via orthology, IEA based on MBL2 (Hsa)
- mhc2-daa (major histocompatibility complex, class II, DA alpha): implicated via orthology, IEA based on HLA-DQA1 (Hsa)
- mmp9.2 (matrix metallopeptidase 9 gene 2): marker via orthology, IEA based on MMP9 (Hsa)
- pms1 (PMS1 homolog 1, mismatch repair system component): implicated via orthology, IEA based on PMS1 (Hsa)
- robo1 (roundabout guidance receptor 1): marker via orthology, IEA based on ROBO1 (Hsa)
- slit2 (slit guidance ligand 2): marker via orthology, IEA based on SLIT2 (Hsa)
- stat4 (signal transducer and activator of transcription 4): implicated via orthology, IEA based on STAT4 (Hsa)
- thbd (thrombomodulin): marker via orthology, IEA based on THBD (Hsa)
- tlr2 (toll like receptor 2): marker via orthology, IEA based on TLR2 (Hsa)
- tlr9 (toll like receptor 9): marker via orthology, IEA based on TLR9 (Hsa)

Further genes annotated to more specific terms (18):
otulin c3 LOC108646250 LOC100492966 LOC100497914 mhc1-uca vdr LOC100492134 tnf LOC100491968 LOC101732468 LOC100497762 LOC101734099 gstm1 lta cfb LOC100488536 mhc1-uaa

Disease: dermatomyositis
A myositis that results in inflammation located in muscle or located in skin where a skin rash is often seen prior to the onset of muscle weakness. The disease may result from either a viral infection or an autoimmune reaction.
Identifier: DOID:10223
Synonyms: dermatopolymyositis; polymyositis-dermatomyositis; polymyositis with skin involvement
Parent terms: is a polymyositis; is a skin disease; is a connective tissue disease
Child terms with annotated genes: panniculitis (18)
